Organism: Homo sapiens
Source: Enrichr library Rare Diseases AutoRIF ARCHS4 Predictions
Set type: genes associated with a disease
Resource: https://amp.pharm.mssm.edu/geneshot/

Genes (200):
GJB1 CPB2 HYAL1 CES1 C4A F7 ABCB4 CFB SEC16B CYP2A6 F9 C8A NR1H4 TFR2 MST1P2 PAH TMPRSS6 SERPINC1 SLC38A3 VTN ALB GLYCTK PC LDHD KNG1
CYP27A1 UGT1A4 C6 ACSM5 AOX1 ABCG5 CYP2C8 SLCO1B1 ACSM2B ABCC2 NR1I2 ITIH1 HPN CYP2C9 HNMT C9 HPX AKR1C4 CPN1 ANGPTL8 AFM FGG F10 DPYS F2
HGD PCK2 HPR ACSL1 PCSK6 RBP5 FMO3 DUSP9 SERPINA5 FTCD MAT1A SLC22A7 SERPINA4 A2M CYP4A22 UGT2B4 SEMA4G APOC1 GYS2 F13B PGLYRP2 SLC22A1 ABCC6 APOC2 ITIH4
HP SERPIND1 SDS RP5-966M1.6 HPD GPC3 MLXIPL ASGR1 APOC4-APOC2 SLC2A2 C8B SERPINA1 ALDH4A1 ADH1A CRYAA CYP4A11 ACAA1 ANGPTL3 MTND4P20 UROC1 NUCB1 UGT2B7 CFHR2 SLC39A14 G6PC1
C3 ANG PLG RP4-608O15.3 C4BPA HGFAC AMDHD1 C2 ASL ASGR2 SERPINF2 SELENOP C4B_2 FGA IGFBP1 SPHK1 CYP2E1 AGT MST1 GPAM PRODH2 OTC AGXT SLC13A5 ORM1
PIPOX TDO2 TF CFI C3P1 F12 HRG RBP4 SERPINA11 APOA5 RGN TJP2 C2orf72 HNF4A HAO2 UGT2B10 CFHR5 AHSG BAAT INHBC BHMT2 AMBP SERPINA7 CP RRBP1
SLC25A47 ABCG8 ACOX2 ITIH3 CFHR3 FGB ACOT12 FGFR4 PCYT2 SAA4 EPHX1 GLYAT MBL2 F5 ADH1B TNIP1 SMLR1 TM4SF5 CYP2D6 APOM ARG1 POR TRIP10 APOC3 APOA2
A1CF SNTB1 FGL1 PON1 PROC APOH EPOP CFHR1 CYP8B1 SERPINF1 C5 APCS GLTPD2 PLGLB2 ORM2 HAO1 ARHGEF10L MASP2 GCKR ADH6 HSD17B6 C4B ITIH2 FMO5 F11

Set: Hyperlipoproteinemia type 5
